FERD3L (Fer3 like bHLH transcription factor)
Homo sapiens, ChEA3 tissue library, colon

Content: genes co-expressed with the factor in samples of this tissue

Co-expressed genes (300):
OR14A2, RP11-192I24.1, RP11-433C9.3, RP11-12A20.11, UBE2Q2P11, ETDB, AC007228.8, PTP4A1P6, PGBD4P3, GLUD1P6, SPINK7, OR2A1, TRGV1, RP1-172N19.1, OR8T1P, HMGN2P47, CTC-295J13.3, ENPP7P3, CTXN2, OR5BK1P, SERTM2, AC131097.4, RP11-15B24.3, ENPP7P7, AC144568.4,
MOXD2P, CD99P1, RP11-403I13.9, RFPL1, NBPF5P, AC090958.5, RP11-157L3.6, CTD-2313N18.7, CTD-2302A16.2, AC130709.1, DEFB109D, RP3-511B24.5, PFN1P3, GIMD1, RP11-885B4.2, RP11-84A14.6, RP11-481L19.3, RP11-382B18.5, FAM25BP, PFN1P10, RP11-690I21.3, RP11-369J21.13, DASS-23B5.1, FAM25G, DEFB109B,
GPR79P, CTD-2207L17.1, AC016582.2, HMGN2P35, DEFB131A, TTC36, PPP1R2P1, NUP210P3, AC025263.3, IFITM4P, AC213203.1, PFN1P4, AC010642.2, RP11-481L19.2, AC114737.3, CEACAM20, RP11-403P17.5, RP11-119D9.4, GRM3, RP11-403I13.4, HCG22, RPSAP41, RP11-23J9.6, SPDYE18, RP11-98L12.2,
FAM25A, RP11-262H14.11, RP11-204M4.2, FAM27D1, RP11-303G3.6, MRPL35P3, AF213884.1, RP11-123K3.4, RP11-141C7.5, ANTXRLP1, RPL13P6, KCNK4, PFN1P6, RP3-465N24.5, PDZK1P1, HSFY2, HMGB1P35, AC005779.2, ENPP7P4, AP002884.2, CPLX3, BMS1P7, ENPP7P1, TDH, GABARAPL3,
OR52H2P, CCDC179, XX-FW81066F1.2, OR5AH1P, RP11-343C2.7, PLGLA, NIPA2P1, RP11-508N22.9, PRSS51, MED28P7, NKX2-2, RP11-23J9.7, RP13-210D15.4, ERLEC1P1, RAB40AL, RP11-266K4.1, RP11-505K9.4, HMGN2P38, CLDN34, LGALS9DP, AC004381.8, SULT1A3, GOLGA8M, ZNF705A, MGAM2,
AC073135.8, CICP6, AP005242.1, STRIP1, FAM90A2P, ALG1L2, C5orf67, RP11-343C2.9, RP11-74M13.5, RP4-614O4.11, CSPG4P13, RP5-937E21.8, RP11-553K23.2, ENPP7P2, AC009120.3, BP-2171C21.2, RP13-210D15.9, FAM238A, GRIFIN, PFN1P8, CH17-478G19.2, PARP4P3, DLGAP2, RP4-533D7.3, AC018804.6,
RP11-12A20.13, RP11-1221G12.2, PZP2P, CLEC20A, OR6E1P, TRAJ53, DEFB109A, RPS21P4, AC007283.4, ST3GAL1P1, RP11-64D22.5, HMGN2P27, HNRNPA1P62, RPS24P14, ZNF839P1, ULK4P2, RP11-113C12.4, UOX, TPBGL, BMS1P3, RP11-506K19.1, CTD-2547E10.6, KRT89P, CYP4A26P, HMGB3P20,
OR7E13P, CR848007.2, RP11-206L10.8, CEP164P1, RP11-69H7.2, RP11-50E11.2, RP11-100G15.12, KIF28P, CSPG4P5, RBMY2EP, YTHDF3, KRTAP5-2, RP11-100G15.10, ABCB1, SIGLEC22P, ZNF883, GPR61, RP11-404P21.9, KRT73, ZNF512, LILRP2, AC092835.2, RP11-106M3.2, GLUD1P2, BMS1P4,
PGA5, RP11-440I14.4, BMS1P2, ZFP92, RNF126P1, RP11-1223D19.1, ACOT6, RP11-214K3.25, RP11-248C1.3, RP11-586K12.13, MT1CP, TTC4P1, RP11-727A23.8, RP11-392E22.5, RP11-495P10.10, VPS11, RPL23AP34, RP11-231C14.6, ANKRD18CP, RP11-6B6.3, AC007875.2, RP13-33H18.1, AC010547.9, RP11-402G3.5, RP11-402G3.3,
NPIPB1P, ATE1OSP, TRIM17, MRPS6P2, LMAN1L, RP11-848G14.2, RP11-474N8.9, OR52V1P, UBE2L2, SMIM10L2B, RP11-478C6.2, SMURF2P1, AC023908.1, TRIM26BP, NUPR2, COX7BP2, CCL27, ADAM20P1, FAM187B2P, FAM25EP, CCDC192, SLC6A21P, RP11-330M2.4, AC073464.7, CTC-250P20.2,
SCAMP1, GS1-124K5.8, RP11-697N18.3, ACR, RP11-551L14.8, RP11-340E6.1, PPP1R2P2, RAB28P5, U82670.9, SEC16B, RP4-777O23.3, CDRT15, CALR4P, GJA9, NUS1P2, RP11-55J15.2, IMPA1P1, CADM3, CYP4A27P, PTCHD3P1, AC055876.1, ANOS2P, RBFOX1, CLVS2, RP11-77K12.5,
RP11-141C7.2, AL450992.6, AGAP13P, RP11-353N4.5, CTC-459F4.6, BTNL10P, SLC25A24P1, RP5-875O13.6, FBP2, RP11-346J10.2, IDSP1, ZCCHC18, LINC00674, HCG27, FAM86HP, DCST1, CTD-2285G11.1, SPTLC1P1, RP11-458D21.5, NKX6-2, RP11-574E24.3, AC000095.12, RBMY2TP, AL078584.1, TMED11P
